microRNA set: RMDN1
Species: Homo sapiens
Database: miEAA, NPInter precursor

microRNAs (4):
hsa-mir-107, hsa-mir-32, hsa-mir-6807, hsa-mir-6838
